microRNA set: histone H4K5 acetyltransferase activity (GO:0043995)
Species: Mus musculus
Database: miEAA, GO Annotations indirect mature

microRNAs (16):
mmu-miR-467b-5p, mmu-miR-124-3p, mmu-miR-425-5p, mmu-miR-223-3p, mmu-miR-190a-5p, mmu-miR-344e-3p, mmu-miR-467h, mmu-miR-410-3p, mmu-miR-297a-5p, mmu-miR-340-5p, mmu-miR-344d-3p, mmu-miR-136-5p, mmu-miR-467e-5p, mmu-miR-381-3p, mmu-miR-539-3p, mmu-miR-466l-3p
